heparin metabolic process
Homo sapiens, Harmonizome dataset GO Biological Process Annotations 2023

The chemical reactions and pathways involving heparin, any member of a group of glycosaminoglycans found mainly as an intracellular component of mast cells. They are similar to heparan sulfates but are of somewhat higher average Mr (6000-20000) and contain fewer N-acetyl groups and more N-sulfate and O-sulfate groups; they may be attached in the same manner to protein, forming proteoglycans. They consist predominantly of alternating alpha-(1->4)-linked D-galactose and N-acetyl-D-glucosamine-6-sulfate residues. (Gene Ontology, GO_0030202)

Link: http://amigo.geneontology.org/amigo/term/GO_0030202
Set type: biological process
Association: gene-biological process associations from curated gene annotations
Measurement: association by literature curation

Genes (5):
ANGPT1, CSGALNACT1, GLCE, IDUA, SLC10A7
